# autosomal dominant nonsyndromic deafness 3A

Organism: Xenopus tropicalis
Source: Alliance of Genome Resources disease annotations
Evidence codes: IEA electronic annotation

An autosomal dominant nonsyndromic deafness that is characterized by prelingual, high frequency hearing loss and has material basis in mutation in the GJB2 gene on chromosome 13q12.

Associated genes (1):
- gjb2 (gap junction protein beta 2): implicated via orthology, IEA based on GJB2 (Hsa)

Identifier: DOID:0110564
Synonyms: autosomal dominant deafness 3A; AUTOSOMAL DOMINANT NONSYNDROMIC HEARING LOSS 3A; DFNA3A
Parent terms: is a autosomal dominant nonsyndromic deafness
